# nickel cation transmembrane transporter activity

Organism: Xenopus tropicalis
Source: Gene Ontology annotations
Aspect: molecular function
Evidence codes: IBA biological aspect of ancestor

Enables the transfer of nickel (Ni) cations from one side of a membrane to the other.

Genes annotated directly (1):
- slc11a2 (solute carrier family 11 member 2): enables, IBA

Identifier: GO:0015099
Parent terms: is a transition metal ion transmembrane transporter activity
